# PMC4312014-pone.0117522.s010.xls-Up 1 5-Gene Symbol

Organism: Homo sapiens
Source: Enrichr library Rummagene signatures
Set type: gene sets mined from supplementary tables of open-access papers
Resource: https://rummagene.com/

Labelled up (16):
- NOSTRIN (nitric oxide synthase trafficking)
- YAE1 (YAE1 maturation factor of ABCE1)
- PDE2A (phosphodiesterase 2A)
- HMGCS1 (3-hydroxy-3-methylglutaryl-CoA synthase 1)
- TMC7 (transmembrane channel like 7)
- SLC39A6 (solute carrier family 39 member 6)
- ANKRD52 (ankyrin repeat domain 52)
- IFI27L2 (interferon alpha inducible protein 27 like 2)
- SLC2A14 (solute carrier family 2 member 14)
- IFI27 (interferon alpha inducible protein 27)
- SLC46A3 (solute carrier family 46 member 3)
- PCDH12 (protocadherin 12)
- SLC2A3 (solute carrier family 2 member 3)
- PLAG1 (PLAG1 zinc finger)
- ORAI3 (ORAI calcium release-activated calcium modulator 3)
- IFI27L1 (interferon alpha inducible protein 27 like 1)

Study: PMC4312014
